Relations of Homo sapiens CCDC148 in curated interaction databases, through Pathway Commons

CCDC148 interacts with CBX1 (IntAct) [PMID 21888893]; IGHA1 (IntAct) [PMID 28514442]; LACRT (IntAct/BioGRID) [PMID 26186194, 28514442, 33961781]; LTF (IntAct/BioGRID) [PMID 26186194, 28514442, 33961781]; PPIA (BioGRID) [PMID 26186194, 28514442]; SAT1 (IntAct/BioGRID) [PMID 19060904, 25416956]; SCGB1D1 (IntAct/BioGRID) [PMID 26186194, 28514442, 33961781]; SCGB2A1 (IntAct/BioGRID) [PMID 26186194, 28514442, 33961781]; SNX1 (BioGRID) [PMID 32296183]; STXBP1 (IntAct) [PMID 31413325]; TEX9 (IntAct/BioGRID) [PMID 26186194, 28514442, 33961781]; USHBP1 (IntAct/BioGRID) [PMID 25416956].